Relations of Homo sapiens ITGAX in MSigDB transcription factor motif sets, through Pathway Commons

ITGAX has its expression controlled by JUN; RORA.